Organism: Homo sapiens
Source: miEAA, NPInter mature

microRNAs (24):
hsa-miR-340-3p, hsa-miR-194-5p, hsa-miR-2116-3p, hsa-miR-493-3p, hsa-miR-449b-3p, hsa-miR-3681-3p, hsa-miR-129-2-3p, hsa-miR-215-5p, hsa-miR-519c-3p, hsa-miR-519b-3p, hsa-miR-2909, hsa-miR-1290, hsa-miR-339-3p, hsa-miR-192-3p, hsa-miR-29a-3p, hsa-miR-519a-3p, hsa-miR-216a-3p, hsa-miR-1296-5p, hsa-miR-143-3p, hsa-miR-6835-3p, hsa-miR-375-3p, hsa-miR-186-3p, hsa-miR-4277, hsa-miR-449a

microRNA set: NDUFB9
